Organism: Caenorhabditis elegans
Source: WormEnrichr library GO Biological Process AutoRIF Predicted zscore
Set type: genes predicted for the term from their co-expression with genes already linked to it

Genes (200):
daf-18, gpd-1, dnj-5, gls-1, isw-1, mip-2, C50F2.2, ctf-4, meg-4, wdr-5.1, drsh-1, orc-4, usip-1, oops-1, picc-1, ari-1.4, meg-2, cdk-1, F52B5.2, pigv-1, F12F6.1, scc-1, F46B6.5, sgo-1, tba-1,
tcab-1, hda-1, tbc-2, mig-5, glp-1, sup-17, nasp-2, ZC53.1, unc-59, mcm-3, npp-10, wago-1, lex-1, R05G9.3, spn-4, apr-1, pup-2, dnsn-1, dcap-2, F26G5.1, lsd-1, icp-1, F41G3.6, D2030.8, rnr-1,
cpb-3, fem-3, trcs-1, Y67H2A.10, meg-1, ccep-97, samp-1, ran-1, mcm-2, cyb-1, C27C12.3, C50E3.12, F18A1.7, cpna-3, zif-1, tim-1, ints-7, sur-2, T24D1.2, mbk-2, F55A12.5, tag-266, gld-3, ergo-1, T20F5.6,
mrg-1, cyb-2.1, pgap-1, nyn-2, dut-1, mes-1, lin-54, npp-8, puf-7, rif-1.1, pie-1, cfp-1, Y50D4C.6, pos-1, mcm-10, F48A11.4, zyg-11, swsn-2.2, orc-1, usp-46, mbtr-1, egg-3, set-21, F14H3.5, zen-4,
F26A1.1, sumv-1, efl-1, xpo-1, ulp-2, pig-1, B0205.9, pcn-1, tbg-1, wdr-4, aph-1, fsn-1, srgp-1, mcm-4, ekl-5, mes-4, R09F10.3, dvc-1, ani-1, Y24F12A.1, W06B4.1, deps-1, tsp-12, rad-51, marc-3,
ZK829.9, F10E9.3, air-1, mei-1, cyk-4, jhdm-1, gln-6, hmp-2, C08F8.3, kin-4, mre-11, lag-1, wee-1.3, sun-1, npp-19, dscc-1, K09E3.7, noca-1, hsr-9, cdl-1, mex-5, arle-14, crml-1, meg-3, C49F5.6,
tlk-1, mcm-7, pqn-59, cyb-2.2, mex-6, F31F6.2, Y106G6H.6, gon-14, tbx-36, rfc-3, tdpt-1, brf-1, lat-1, T09B9.1, otub-4, spd-2, tbp-1, pph-4.2, act-2, mex-1, W03C9.2, ifet-1, F23D12.2, patr-1, hrpf-2,
plk-1, era-1, wdr-5.3, bath-42, trcs-2, sqv-5, F31B9.3, imb-2, cdc-25.1, vps-39, jmjd-2, T05F1.2, rcor-1, mdt-8, puf-6, fzy-1, F14D7.2, C50E3.5, hop-1, ztf-8, gon-4, bath-41, puf-5, fbxa-170, C50B6.3

Set: regulation of cell cycle (GO:0051726)
